Phenotype: increased mitochondrial RNA level
Species: Schizosaccharomyces pombe
Database: PomBase single-locus phenotype annotations
Description: A cell phenotype observed in the vegetative growth phase of the life cycle in which the amount of mitochondrial RNA measured in a cell is greater than normal. Total RNA or a specific RNA may be affected.
Identifier: FYPO:0003424
Synonyms: increased mitochondrial RNA level during vegetative growth; increased mitochondrial transcript level; increased RNA level in mitochondrion
Parent terms: is a increased RNA level during vegetative growth; is a altered RNA level in mitochondrion
Child terms with annotated genes: increased mitochondrial pre-mRNA level (4)

Genes whose perturbation gives this phenotype (3):
- lon1 (Lon protease): lon1delta (deletion, transcript expression level) PMID:21354177
- pet127 (RNA metabolism pathway protein Pet127): pet127delta (deletion, gel electrophoresis) PMID:17292401
- rpo41 (RNA polymerase Rpo41): rpo41+ (wild_type, Overexpression, quantitative PCR) PMID:21357609

Further genes annotated to more specific terms (4):
- mrh5 (RNA helicase)
- trz2 (3'-tRNA-processing endonuclease Trz2)
- mss116 (ATP-dependent RNA helicase Mss116)
- mtf2 (translation protein)
